Set: PMC1175955-gb-2005-6-5-r43-S3.xls-I Up-regulation-Unnamed 1
Species: Homo sapiens
Database: Enrichr library Rummagene signatures
Study: PMC1175955
Set type: gene sets mined from supplementary tables of open-access papers
Resource: https://rummagene.com/

Labelled up (86):
- ANXA4 (annexin A4)
- CRYAB (crystallin alpha B)
- ZNF324B (zinc finger protein 324B)
- CDKN1C (cyclin dependent kinase inhibitor 1C)
- KIFAP3 (kinesin associated protein 3)
- DDB2 (damage specific DNA binding protein 2)
- TBL1Y (transducin beta like 1 Y-linked)
- MZF1 (myeloid zinc finger 1)
- NUCB2 (nucleobindin 2)
- CTSD (cathepsin D)
- NEDD9 (neural precursor cell expressed, developmentally down-regulated 9)
- TRIM28 (tripartite motif containing 28)
- BHLHE40 (basic helix-loop-helix family member e40)
- CCN2 (cellular communication network factor 2)
- MMP15 (matrix metallopeptidase 15)
- CCN1 (cellular communication network factor 1)
- DYNC1I1 (dynein cytoplasmic 1 intermediate chain 1)
- IRF7 (interferon regulatory factor 7)
- SHROOM2 (shroom family member 2)
- MAP3K5 (mitogen-activated protein kinase kinase kinase 5)
- CD151 (CD151 molecule (Raph blood group))
- RRP9 (ribosomal RNA processing 9, U3 small nucleolar RNA binding protein)
- RUVBL1 (RuvB like AAA ATPase 1)
- IRF1 (interferon regulatory factor 1)
- ALDH5A1 (aldehyde dehydrogenase 5 family member A1)
- ANAPC5 (anaphase promoting complex subunit 5)
- EGR1 (early growth response 1)
- SGPL1 (sphingosine-1-phosphate lyase 1)
- ABLIM1 (actin binding LIM protein 1)
- ATF3 (activating transcription factor 3)
- PCCB (propionyl-CoA carboxylase subunit beta)
- PAX6 (paired box 6)
- NKX2-2 (NK2 homeobox 2)
- TGFB1I1 (transforming growth factor beta 1 induced transcript 1)
- CDKN1A (cyclin dependent kinase inhibitor 1A)
- CD59 (CD59 molecule (CD59 blood group))
- ZNF324 (zinc finger protein 324)
- PPP2R5E (protein phosphatase 2 regulatory subunit B'epsilon)
- SESN1 (sestrin 1)
- DDR1 (discoidin domain receptor tyrosine kinase 1)
- ZNF274 (zinc finger protein 274)
- TPD52L1 (TPD52 like 1)
- RPS6KA3 (ribosomal protein S6 kinase A3)
- RPL38 (ribosomal protein L38)
- AMPH (amphiphysin)
- CD44 (CD44 molecule (IN blood group))
- TLE3 (TLE family member 3, transcriptional corepressor)
- TFDP2 (transcription factor Dp-2)
- SLC16A7 (solute carrier family 16 member 7)
- TESK2 (testis associated actin remodelling kinase 2)
- RAP2B (RAP2B, member of RAS oncogene family)
- HLA-DMA (major histocompatibility complex, class II, DM alpha)
- TSG101 (tumor susceptibility 101)
- CAPN15 (calpain 15)
- UBE2C (ubiquitin conjugating enzyme E2 C)
- MAFB (MAF bZIP transcription factor B)
- SOX3 (SRY-box transcription factor 3)
- DIAPH2 (diaphanous related formin 2)
- LTBP3 (latent transforming growth factor beta binding protein 3)
- NAP1L3 (nucleosome assembly protein 1 like 3)
- CNNM1 (cyclin and CBS domain divalent metal cation transport mediator 1)
- IRS2 (insulin receptor substrate 2)
- FDFT1 (farnesyl-diphosphate farnesyltransferase 1)
- DUSP1 (dual specificity phosphatase 1)
- NUDT21 (nudix hydrolase 21)
- BAX (BCL2 associated X, apoptosis regulator)
- PRDM2 (PR/SET domain 2)
- CSRP2 (cysteine and glycine rich protein 2)
- GADD45B (growth arrest and DNA damage inducible beta)
- ATN1 (atrophin 1)
- GABBR1 (gamma-aminobutyric acid type B receptor subunit 1)
- MRTO4 (MRT4 homolog, ribosome maturation factor)
- FCGRT (Fc gamma receptor and transporter)
- ITM2C (integral membrane protein 2C)
- SRSF6 (serine and arginine rich splicing factor 6)
- DKK1 (dickkopf Wnt signaling pathway inhibitor 1)
- MBOAT7 (membrane bound acylglycerophosphatidylinositol O-acyltransferase MBOAT7)
- LIG1 (DNA ligase 1)
- TAPBP (TAP binding protein)
- EFNB2 (ephrin B2)
- SERPINB9 (serpin family B member 9)
- CHMP2A (charged multivesicular body protein 2A)
- NEFM (neurofilament medium chain)
- CDC42SE1 (CDC42 small effector 1)
- EIF4G1 (eukaryotic translation initiation factor 4 gamma 1)
- TBL1X (transducin beta like 1 X-linked)
